Organism: Homo sapiens
Source: Probes & Drugs

Targets (4):
- MAPT (microtubule associated protein tau): biochemical pActivity 6.95
- OPRD1 (opioid receptor delta 1): agonist; biochemical pActivity 6.1; cellular pActivity 5.42
- OPRK1 (opioid receptor kappa 1): biochemical pActivity 5.63; cellular pActivity 5.69
- OPRM1 (opioid receptor mu 1): agonist; biochemical pActivity 8.3; cellular pActivity 8.49

Compound: ENDOMORPHIN-1
